Organism: Xenopus tropicalis
Source: Alliance of Genome Resources disease annotations
Evidence codes: IEA electronic annotation

Associated genes (1):
- rax2 (retina and anterior neural fold homeobox 2): implicated via orthology, IEA based on RAX2 (Hsa)

Disease: age related macular degeneration 6
An age related macular degeneration conferred by heterozygous mutation in the RAXL1 gene on chromosome 19p13.
Identifier: DOID:0110018
Synonyms: ARMD6
Parent terms: is a age related macular degeneration
